# DG(24:1(15Z)/18:2(9Z,12Z)/0:0)

Organism: Homo sapiens
Source: Harmonizome dataset HMDB Metabolites of Enzymes
Set type: metabolite
Association: protein-metabolite associations by manual literature curation
Measurement: association by literature curation

Genes (120):
AGK, AKAP13, ARAF, ARHGAP29, ARHGAP45, ARHGEF2, ARHGEF28, AWAT1, AWAT2, BRAF, CDC42BPA, CDC42BPB, CDC42BPG, CDIPT, CDS1, CDS2, CEL, CHN1, CHN2, CHPT1, CIT, DAGLA, DAGLB, DEF8, DGAT1,
DGAT2, DGAT2L6, DGKA, DGKB, DGKD, DGKE, DGKG, DGKH, DGKI, DGKK, DGKQ, DGKZ, GAL3ST1, GMIP, KSR1, KSR2, LIPC, LIPE, LIPF, LIPG, LPL, MOGAT1, MOGAT2, MOGAT3, MYO9A,
MYO9B, PCYT1A, PDZD8, PGS1, PITPNM1, PLCB1, PLCB2, PLCB3, PLCB4, PLCD1, PLCD3, PLCD4, PLCE1, PLCG1, PLCG2, PLCH1, PLCH2, PLCZ1, PLEKHM1, PLEKHM1P1, PLEKHM3, PLPP1, PLPP2, PLPP3, PNLIP,
PNLIPRP1, PNLIPRP2, PNLIPRP3, PNPLA2, PNPLA3, PNPLA4, PRKCA, PRKCB, PRKCD, PRKCE, PRKCG, PRKCH, PRKCI, PRKCQ, PRKCZ, PRKD1, PRKD2, PRKD3, RACGAP1, RAF1, RAPGEF2, RASGRP1, RASGRP2, RASGRP3, RASGRP4,
RASSF1, RASSF5, ROCK1, ROCK2, SGMS1, SGMS2, SNTG1, STAC, STAC2, STAC3, TNS2, TRPC3, TRPC6, TRPC7, UNC13A, UNC13B, UNC13C, VAV1, VAV2, VAV3

Link: http://www.hmdb.ca/metabolites/HMDB07828
